# GO0002634 regulation of germinal center formation

Organism: Homo sapiens
Source: miEAA, miRWalk GO mature

microRNAs (19):
- hsa-let-7b-5p
- hsa-let-7c-5p
- hsa-miR-124-3p
- hsa-miR-125a-5p
- hsa-miR-125b-5p
- hsa-miR-127-3p
- hsa-miR-155-5p
- hsa-miR-21-5p
- hsa-miR-223-3p
- hsa-miR-24-3p
- hsa-miR-26b-5p
- hsa-miR-29a-3p
- hsa-miR-30b-5p
- hsa-miR-335-5p
- hsa-miR-339-5p
- hsa-miR-423-5p
- hsa-miR-877-5p
- hsa-miR-9-5p
- hsa-miR-92a-3p
